Phenotype: Urethrovesical occlusion
Species: Homo sapiens
Database: Human Phenotype Ontology gene annotations
Description: Blockage of the flow of urine from the bladder into the urethra.
Identifier: HP:0034378
Parent terms: is a Urethral obstruction
Child terms with annotated genes: Congenital posterior urethral valve (10)

Genes with this phenotype in their diseases (3):
- ITGA6 (integrin subunit alpha 6): junctional epidermolysis bullosa with pyloric atresia (OMIM:226730, 1/1)
- PLEC (plectin): junctional epidermolysis bullosa with pyloric atresia (OMIM:226730, 1/1)
- ITGB4 (integrin subunit beta 4): junctional epidermolysis bullosa with pyloric atresia (OMIM:226730, 1/1)

Further genes annotated to more specific terms (10):
MID1, HNRNPH1, SRCAP, APC2, CHRM3, BNC2, IGF2, GeneID:105259599, CHASERR, NSD1
